viscus (part 2 of 2)
Homo sapiens, Harmonizome dataset TISSUES Experimental Tissue Protein Expression Evidence Scores

An internal organ of the body; especially: one (as the heart, liver, or intestine) located in the great cavity of the trunk proper. (BRENDA Tissue and Enzyme Source Ontology, BTO_0001491)

Set type: tissue
Association: protein-tissue associations by integrating evidence from experimental studies
Measurement: association by data aggregation

Genes, continued:
ATP5PF ATP5ME ATP5PD ME2 ATP5F1E MPZL2 MET CLPP NHERF2 CPE HHIP KRT12 NBPF3 NBPF1 PKLR TMEM259 TM9SF1 CMTM2 CMTM4 NDUFA11 NDUFA13 ALDH1L1 DIABLO SMARCE1 CLK3
MTO1 SPATA33 SNHG12 ARHGAP45 PRP4K RORC SLTM KPNA6 B4GALT1 B4GALT3 FCN3 GPR15LG PBXIP1 ZKSCAN1 TSPAN33 ALAD FOSB ARFGEF2 SEC22B ITPRID2 PRNP TMEM54 TMEM52 LRATD1 ACLY
MGST2 MGST1 VAPB VAPA ACTR10 MANBAL EIF4E2 ACTR1A WDR72 WDR76 CDO1 C1orf122 DEFB119 CREM SMNDC1 AGRN ACSM3 TRIM22 GNPAT BAG6 ATXN10 IL1RAP KIAA1143 KANK2 ABHD3
TWF1 TWF2 SSU72 CYP2B6 AMFR PSPC1 PTGDS C1RL SLC27A2 AK3 TBCD TBCA ALOX5AP PRR15L SLC24A5 ITLN1 EXOSC3 PSMB10 IFI16 LPAR5 LIMS2 LIMS1 SUN2 H3C10 RGN
ADIRF MTG2 PLGLB1 SP100 TIMP3 DDX1 SLC7A8 SLC7A7 SLC7A2 NRBP1 RAB8B PAQR8 PAQR4 PAQR6 NME2P1 FADS2 ALDH6A1 TST DLG5 SLC30A10 FUT6 FUT3 ATP5MF SF1 DDX39A
PLXND1 PEX11B PAFAH1B1 PAFAH1B2 MT1E MT1G MT1A MT1B GLTPD2 STARD5 NAE1 GLRX MMP9 MMP7 MMP2 USP39 USP34 SHMT1 PPFIBP1 PPFIBP2 TSEN34 PURA MAN2B1 FSTL1 GSK3A
ZBTB1 SEZ6L2 FGF19 FGF17 KCNJ16 KCNJ15 OR56B4 CDC42SE2 APRT PUM2 PUM1 NUP88 ERAL1 APOL6 URGCP H3-4 NAPRT MMUT MXD3 MXD1 ASL ATP6V0B COL5A2 COL5A1 NAT10
ZNF66 DHODH PARP4 TFDP1 EIF3G BCAS3 CD84 ZBED5 GALNT10 GALNT11 HARS2 LIMK1 PRAP1 PIK3R1 REEP5 REEP6 SREK1IP1 ARL6IP4 MAPK8IP3 SEC31A ANKRD9 LONP2 LONP1 RCC1 SPTLC2
ABCD1 DGAT1 DGAT2 SLC28A1 NUP133 NDUFAF7 NIPSNAP1 HLA-DMA MTRR MAVS IL10RB NDFIP1 EVC SVIL CLCNKB TJAP1 UQCRQ UQCRB THEM6 C4BPB PTPN6 NNMT RBM12B ARRB1 AKAP8L
PSMA7 AGPAT4 AGPAT2 AGPAT1 GPAT3 ANGEL1 SLC34A1 SLC34A2 CCNK CDC25B TMPRSS15 A1CF SDHD PSG11 CYP3A43 SYS1 SMG8 ADRA1A TOMM6 TOMM7 GSTO1 TTC33 TTC38 HMGB2 GEMIN5
TGM3 MKKS NOL11 NOL12 RALY RALA CHCHD2P9 AMDHD1 AMDHD2 DIDO1 GRSF1 ATP6V1C1 PPP1R3C PPP1R3B INPP5D CNST RBM8A CBR1 ANXA3 MEST PFAS FAF2 PGM1 ALKAL2 PPP1R12B
STAG3L2 STAG3L1 SLC38A10 PXN ZC3HAV1L UPF3A ANGPTL3 MMP10 TCN2 GPRC5C TSC1 ALG13 CAMK2N2 CAMK2N1 AMACR HSD17B10 ETF1 GNB1 CDCP1 CSTF1 BPTF UCHL1 RARRES2 PXDN NPEPPS
EFEMP1 HNRNPH3 HNRNPUL2 DCAF11 SLC35E3 KLHL21 POLM POLL PGAP6 PRC1 HOXD11 AFG2B PRCP NUDT21 DDAH1 CRELD1 GLE1 GALNT2 KIF12 NSFL1C LAS1L RPUSD4 POFUT1 CTDSP1 CTDSPL
MAP4K3 GPD2 MICU1 NRGN TFCP2L1 NUMB PSAT1 MSRB1 EPSTI1 ZFC3H1 PLS1 HACL1 APOA5 XPO7 XPO6 DBNDD2 DBI DBH MED1 MED4 MED9 TCF4 TCF3 AFP PPP5C
RUSF1 TMEM52B PRDX5 PRDX4 AP3S1 AXIN2 RDH16 ZFX CD34 CD37 R3HDM4 ORMDL3 KAT2B KAT2A ACAD9 ADAMTS13 DEF8 GALT GALM CSNK2B SMARCB1 CEBPD FXYD4 FXYD5 RBP1
RBP2 RBP5 MAF1 G6PC3 TSC2 RCN2 SELENOH RHOG PRPF19 TRAF4 TRAF7 TMEM184A POLR1E DUS1L NR2F1 NR2F2 ELL3 HSPE1 TWIST1 DHTKD1 GPT MICB MICA DHRS7 DHRS4
DHRS3 DHRS1 DHRSX TPR OSBPL11 SHKBP1 FAM81B SUGP1 MS4A6A PFKFB1 SETD7 PRSS27 RBFOX2 PITRM1 RNASEK CCDC82 FGF2 SDC2 SDC4 IDH3G DGKD RTEL1 DDX54 GADD45GIP1 BLOC1S5
ALDH8A1 VEGFA C3P1 FLOT2 BSDC1 SLC38A4 FOLH1 EXOC7 CENPO SSH1 CENPT NET1 TRIB3 CABIN1 HACD3 TTPAL ABCC1 BOLA2 NDUFB9 NDUFB4 NDUFB2 NDUFB1 STAP2 EPHB2 EPHB4
TP53INP1 ANG ZNF32 UGGT1 UPP2 ECHDC2 POFUT4 STEAP3 P4HTM UBASH3B GABARAP MANF SLC22A7 ADCYAP1 HIC1 RXRA ABCA2 NBEAL2 HARBI1 ZNF266 FTSJ1 DERL1 C19orf53 TNFSF4 GMPPA
RAD50 INTS1 MYL1 GORASP1 PPRC1 STK38 MAP2K2 SCAP ACY3 CSNK2A2 UTP4 KDM5A KDM5C GYS2 ETV4 TCEAL4 CAND1 LUZP6 LUZP1 UBE2Q1 SPN SP1 GOLIM4 GAP43 CYP27B1
FBXL16 AFTPH ZC3H15 ATG4B GPT2 DPYSL3 LARP4B ASGR1 API5 KIAA1191 DENND4C RAC2 TUBG1 CLCN3 CLCN7 CLCN5 DNAJA2 DNAJA3 UTRN CYREN RAPH1 GID8 DGLUCY MYO1A ANAPC13
DENND6B LGALS1 MYO10 ATG101 ZFAND6 ZFAND5 SLC39A14 EIF1AY CHD3 CHD2 CAPG MCPH1 CYRIB ZFP36L1 ADH7 ADH6 IL6ST SBF1 SBF2 PPP1R7 CYSTM1 RRP12 ACAT1 LIMD2 SLC37A3
SLC37A4 CDK16 HLA-DRB4 KRT78 HJV U2SURP IL6R ATG16L2 DDX23 SPEN DAXX GET3 RUMY4 SLC43A3 UBE2B SLC44A2 COQ9 C1R COQ3 MUC21 GPR107 RNF7 RNF2 PRPF40A SIRAL1
ACTR8 ACTR2 HIPK3 LARP6 LARP7 LGR4 FOXJ3 TMEM128 TCFL5 PMS2P1 SINHCAF ANKRD11 GNG10 TIMMDC1 IFI6 PHYKPL GNPTG KIF23 JKAMP CFAP100 GTPBP4 PLK1 PCGF3 PCGF2 MAGED1
STC1 NDUFV2 TRIM44 TRIM41 IVD IVL NRDC AURKAIP1 PFDN5 MTHFS MON2 F9 HMGN4 MX1 ERLIN1 CPSF7 CPSF2 CPSF1 TCIM NOA1 GCC2 PSME3IP1 TTPA KLKB1 NISCH
CRP CD68 SRP68 PSCA PKN1 CSNK1E ISCU EHBP1L1 GLIS2 C1QB DCP1A G6PD G6PC1 SMIM7 ERP44 SREBF1 CUBN POLR3GL RPS6KA1 SLCO1B1 SPP2 RAB24 PPP2R3C LEFTY1 ARRDC3
FAM120AOS TNS1 TMEM214 FBXW4 FBXW5 TGFBR2 ETFB YKT6 TOR1A CANT1 PER3 PNRC1 PNRC2 RPUSD3 SLC3A1 MS4A14 FSCN1 MGARP MBTPS1 TLK2 ASCC2 ZNF518B ANKZF1 TACC1 ADRM1
ZNF559 ATF5 ATF6 PPWD1 PTGER3 CTNNAL1 GUCY2C SAMM50 INS BHLHE40 SLC2A11 ABCG5 WRNIP1 EPS8 PARM1 SARDH RGL2 AMD1 CYP4F12 CYP4F11 PPP1R8 TRPV2 POSTN CXCL3 CXCL2
CXCL8 AP2S1 DCTD THRSP GCKR UBE2H UBE2K UBE2M UBE2N UBE2A UBE2Z NDUFA3 NDUFA1 NDUFA8 ASMT BIRC5 ANKRD17 CRY2 H2BC5 H2BC14 H2BC10 H2BC12 TNFAIP1 TOMM70 ARHGEF11
SLC39A8 SLC39A9 SLC39A5 TP53TG3B SCAF8 CAT COA3 ARSA FBLN5 ZNF180 ZNF189 ALYREF MOAP1 TRAM1 VAMP4 SLC23A3 PLEKHB1 GIMAP4 FBXO7 WASF2 PLXNB1 SIRT2 WLS MFAP4 MFAP1
SNAP23 TNFSF13 TNFSF10 CROT CMBL C1GALT1C1 ATN1 LBP LBH SNX3 SNX1 KHSRP ORAI2 FABP4 FABP5 FABP2 EP300 MED11 MED15 SCNN1G EML4 CNN3 TUBB6 EFNA1 APEX2
KMT2A KMT2E ZNF714 RO60 HEXIM1 TNC GUF1 STAU1 CHGA MSN COL8A2 PNISR LILRB5 KSR1 SULT1A1 CLPTM1 DPYS HSD3B1 HSD3B2 C6orf58 VEZF1 FETUB MEF2D EPHX1 EPHX2
CFAP20 SLC16A9 SLC16A1 SLC16A3 SLC16A4 TAOK3 TTN PQBP1 ABCF3 PRKAB1 DDR2 DDR1 DSG3 GHRL CALN1 FYRD1 FASTKD4 FN3K ATP5MK MTTP HBA1 NCOR2 NUP210L RPS19BP1 AP1M1
CCDC148 OSBPL2 MICOS10 SS18 LMO7 ATPAF2 AFAP1 GJB1 GJB2 PSMC1 PSMC4 PSMC6 TMEM174 CDKN2B EDEM2 SAP30L ZNF808 AGTPBP1 LUC7L2 EHHADH NME4 PID1 FRMD8 CPT1A TPST1
MCM6 MCM5 MCM4 MCM2 DUSP11 CSH2 EPC1 IFT25 EP400 SART1 SLC25A47 PDZD9 SGPP1 RNF167 P4HA2 FDXR TRIQK FDX1 PPP1R1A NF1 PPP1R11 PPP1R10 STRIP1 MICALL1 SCARB2
SCARB1 NIBAN1 NIBAN2 USF2 SLIRP CCNB2 PZP GBF1 MTSS2 TGIF2LY TGIF2LX AKT1 AKT2 AKT3 UPB1 KRT28 KRT26 KRT27 KRT24 KRT25 C17orf58 CNTNAP3 DPEP1 GLYAT G3BP2
CEP295 PDLIM5 PDLIM7 PDLIM2 ZDHHC7 ZDHHC6 ZDHHC9 PSD3 BKGD TM4SF4 HGD BACE2 IER5 IER2 PKP1 BUD23 TMT1A TMT1B RAMAC NOXO1 ATXN7L3 RAB13 LYST RAB14 RAB1B
TMEM243 MYRF SEC23B NAXE URM1 SON GAK PON1 PON3 PON2 ZNF664 SCOC GLUD1 UGT1A9 PDIA2 CRBN ADRB2 SPMIP2 HOMER2 THAP3 THAP9 TRIM16 RCBTB2 RCBTB1 WHRN
UQCRFS1 AKR1C4 AKR1C2 EPS8L1 EPS8L2 ATXN2L CROCC HMGCL PRMT1 TMEM176A TMEM176B XDH CX3CL1 NANOS1 GCDH PCYOX1 SPINK7 SPINK5 SPINK1 VEZT DMGDH PLIN2 PLIN3 SMAP2 PPIL1
JUND H2AC6 MOV10 UCKL1 CELF2 ATP5MJ ERG28 EMSY CD19 RHOF ADISSP RAB5IF PLCG1 FUCA2 IKBKB GNL2 GNLY PLAGL2 EPAS1 SERPINA10 SERPINA11 ADHFE1 CHAMP1 INPPL1 LMAN1
PRPF31 NPPC NSMAF DUS3L CUTA LIPH OGDHL CEP63 CTRL CCDC88A FBXL2 FBXL6 RNH1 MRPL41 MRPL45 SLC26A2 TRIP4 POM121C NEK1 SCG3 SCG2 GIP SCCPDH SCGN VTA1
AKAP12 GLS2 JAG1 QRICH1 ARHGEF7 ARHGEF5 ARHGEF1 CDH6 TERF2IP SUPT6H KEAP1 MAP3K7CL ARK2N CARD17P CUL4A SLC6A1 NR1H2 MED24 SEPTIN8 SEPTIN4 SEPTIN6 SEPTIN1 TOM1L1 ALDH4A1 MPST
ALDH7A1 ECT2 TUT7 RAE1 INTS15 ST13 AKT1S1 PLEK BTN3A2 WIPI2 ATP6V1D ATP6V1F ATP6V1H RBM17 RBM18 MVK SUCLA2 SELPLG NFE2L3 P3H1 ASNSD1 ZC3H11A IAH1 SRMS CD93
C6orf62 JOSD1 SOX4 INHBC CD2 NUSAP1 BTAF1 SLC2A4RG BAZ1B ABCC4 ABCC5 ABCC6 ABCC2 RYR3 GOLGA2 GOLGA7 ENPP1 RAD23B CCKAR CRYAB CFL2 FOLR1 AIP COL7A1 HLF
TMPRSS11B TMPRSS11E ATP6V0E1 SIX1 XPNPEP2 GJA1 EIF2B2 EIF2B1 TMEM14A CFHR5 SMOC2 TARS1 MBNL2 HABP2 SRSF4 SRSF7 ZNF587 ZNF326 SRM TIMCC PLAUR SLCO1B3 PIGC PLVAP NHP2
HNF4A HDHD3 MBL2 MLH1 ZNF517 CRYZ CETN2 DNAJC5 MECP2 TAS2R4 CDK5RAP1 BAX NEO1 ATP6V1B1 ATP6V1B2 ATP5MG NCSTN HAAO SLC22A11 USH1C UCP2 MED13L VPS4A SZRD1 PPP1R15A
PPP1R15B KLF13 KLF11 KLK1 NDUFS3 NDUFS5 NDUFS7 GASK1B ATP9A MICAL2 CLTA PCOLCE ISCA1 SNRPN SNRPA PRKAG1 DDX49 DDX47 PTEN ELAVL1 SPSB3 HINT1 ATP13A1 E2F3 IL36A
LIPA LIPG TMEM229B ARFGAP1 COX7A2 MTHFD1 AZI2 LINC01560 TRIO FAM170A RAB4B GTF3C2 ATP6AP2 ACOT7 NARF TENT4A LRBA PPP2R5E PPP2R5C COX7B THUMPD1 AFDN NKX2-2 SAXO1 PEX2
GNAI2 POMP RRAGA GGT5 PTPRA PTPRN PTPRK IFIT1 MAP1LC3B DYNC2I2 WDR33 GIGYF2 TLE1 TFPI LTBP3 CRAT MLPH REXO2 SLC25A15 SLC25A11 SLC25A10 CCDC14 DEFB1 COX6B1 RAB11B
CLDN1 IRF9 SNX27 UNG LCAT SERTAD4 BID RDX FOSL2 NDUFA10 WASL FNTA CCNG1 AKR1D1 TAF6L DAO DAP BBS2 NIPA2 CLDN8 PPP4C MAX ERI3 MAL HPR
HMCN2 CTH VPS35L ARF5 RAB11FIP3 RAB11FIP1 RAB11FIP4 AASS CD48 CD47 PAK1 PAK2 MFSD2A GLYCTK GAS6 WASHC2C GKAP1 OLA1 PSAPL1 CKM UNK CUL3 ARHGAP5 ANXA10 MRPL4
CD79A SLPI MAPKAP1 SLC22A25 TMSB4XP8 ENOSF1 NR1I3 GRB2 ULBP2 UQCC1 UROC1 POLR2G POLR2C POLR2B POLR2J VBP1 CIDEB FAM234A TVP23B RPS26P6 SUMO1 CYP3A7 CXCL12 CXCL14 CXCL16
ZIC3 RNF40 ING3 ACP5 GLS AIFM1 GGACT TACSTD2 CCZ1 GPN2 CDK2 CDK6 CDK9 RER1 PPIL2 ZNF574 TOMM34 TBL1XR1 SAT2 DTX2 F8A2 CENPB GSE1 NUP205 UBXN4
UBXN1 ADGRG1 ECI2 SYVN1 DGUOK ZNF771 BAZ2A CYP11A1 GZMB SLCO4A1 PLGLA DYM NDUFC2 MIF CBFB HSPB6 SF3A1 GREB1 ZNF24 RANBP9 RANBP1 RANBP2 TMEM9 CEMIP2 TSPO
SLAMF7 PODXL MC1R C12orf57 TBX3 CHTOP COG4 C1QL1 SEMA3C ZNF253 TMEM183A SART3 AR HEBP2 IWS1 LECT2 PRR14 A2ML1 CNOT2 GNPDA2 GNPDA1 SLC12A3 STK25 STK24 PIWIL2
TCF25 LENG8 GABARAPL3 GABARAPL2 PRR3 PSME4 GRHPR FURIN NARS2 NOP16 S100G CYP4V2 DHCR7 ATP2B4 XRN2 GOLPH3 CTNNBL1 IDS SORL1 NUB1 SH2B3 PGLYRP2 ALKBH5 CYB5A CHLSN
MRPL37 MRPL34 MRPL33 SAA4 PPOX PHLDB1 ELOA ELOB WIPF2 MON1A RBM47 ADI1 C2 C7 C6 RMND5B SEPTIN11 SH3D19 AP3B2 SPAG7 PPP1CC HSDL2 NUCB2 SOCS2 IL1R1
ABHD11 NGRN ITPR2 IL1RN NSUN5P2 NSUN5P1 CMAS STARD3 STARD7 RING1 DDX11 DDX18 ARFIP2 TRIP12 FGFBP1 PACSIN2 H2AC21 HAL PNPLA2 PHTF2 WBP11 DAD1 COX8A ABCB11 RBPMS
TOX4 TNPO3 TNPO1 METTL9 PCSK1N PDPK1 PCDHGC3 MYO18A PRG1 FAM133B NCAPD2 SOAT1 DLK1 LTB ARL8A GYG1 HNF1B RPL7L1 CCDC47 FAM107B FIBP PCCB PCCA RNF187 BMPR2
ATP6V1G3 ATP6V1G2 LAMTOR5 DDX31 AIMP2 AIMP1 CBS ANAPC16 METAP1 METAP2 OSTC KL TBC1D8 TBC1D1 RTL8A RTL8C FRMD4A FRMD4B PRPF38B NOB1 DYSF GATA4 CCND3 TAF10 MDK
LAMA2 F3 ABO ARAF TEX261 C1QC C1QA VSIG2 VSIG1 CSK FASTKD2 SLC60A1 BHLHE41 BST2 LY6E OCLN SERPINA7 SCAMP4 SCAMP3 TSPAN6 TSPAN7 ZNF446 RASD1 AP1G1 BUD31
FCMR RAB34 DOK4 RAB3B ARMC5 PDCD6IP ACTL6A TOP1 SRPK1 PES1 ASB2 ASB9 DMAC2 TMEM43 ZNF609 GCA PROC SEPHS1 SDCBP2 VASP PAPOLA CYP51A1 SLC25A2 SLC25A1 MASP2
IFNGR1 CMIP USP48 TPRG1L TAPBP MCM3AP ATG3 ATG7 ACSL3 TRIM31 TRIM37 DNAJC30 NEDD4 PROX1 DECR2 TFF3 TMPRSS2 EMG1 TRIM16L COMMD8 COMMD6 SEM1 ANO9 HIP1R LOC653739
GTF2I APOBEC3C DHFR LPIN2 CCNL1 NOMO2 NOMO3 CREBBP SF3B5 SF3B4 CNIH1 RLIM MLN MLX ADD1 FMO5 AKNA JADE2 SPRR2E SPRR2D SPRR2F SPRR2B KRT81 MOSPD1 DPP8
SUOX DPP7 NDUFB10 ELOVL5 TECR DUSP9 DUSP3 RBL1 CNP TMEM106A SEMA4B PDS5A PDS5B KIR2DL2 OTUD5 SPCS1 RSU1 UBE4B LDB1 LIN9 BAGE3 PHF13 TIA1 UBN1 PNLIPRP1
CYP21A2 BCCIP AHCYL1 AHCYL2 STUB1 CAPN6 CAPN5 PRRC2A FAXDC2 CLDN12 CLDN16 C1GALT1 FKBP5 FKBP3 FKBP8 C9orf78 GM2A PANK4 GPX3 FLAD1 KIF13B YIPF3 YIPF2 MRTFB EIF4E
EFNB1 USP4 USP7 FAM13A GBP3 GBP6 COA8 PTH1R DDC STAT4 STAT3 STAT2 ALDOC HAO1 HAO2 TMOD3 FZR1 BET1L BTBD1 BTBD3 SPATS2 VCAN SNHG32 SELENOT NFIC
SELE SLC7A11 ITGA1 ITGAM CFI OIP5 PTPN11 MYDGF CHMP5 LPCAT1 GOLGA8A FCER1G SH3KBP1 EVI2B MACROD1 FUBP1 ENO3 FKBP11 MAP1A MAP1B ZBTB7C PLTP MGA RSRC2 TNNT1
CDC42EP4 CLINT1 HES1 BCL2 SERPINB5 ABLIM3 TMEM258 MPC1 PHGR1 DHRS11 SLC25A36 EEIG1 PCID2 AIF1 SSBP4 PBLD IRAK1BP1 ANAPC7 PSMD12 TPSAB1 ZFHX4 LSAMP PFN2 GPHA2 DCC
RGS1 MRPS5 BLOC1S6 ERO1A HIGD2A NID2 NID1 DAPL1 CTSL UBA6 LYN PLAC8 FERMT2 USP16 USP14 SUPT5H TSPYL2 NTN4 NRP1 ROCK1 ROCK2 DOCK1 ACSBG1 TSLIG3A SMIM14
SMIM19 CFDP1 TPCN1 GFM1 SLC4A4 MXRA7 MXRA8 ITGB7 ITGB6 NRDE2 GADD45A ITGA11 IFNB1 CAMLG SERPINI2 HK1 FAM111A TRAPPC9 GLTP TEX14 DYNLL2 EIF1B TCEAL9 KLK10 KLK11
MRPL14 MRPL19 EMILIN1 HSPBP1 RMDN3 DENND1C ZCCHC17 FBH1 MAPK1IP1L PDAP1 HOPX CPVL NRIP2 OCIAD2 CHI3L1 SEC14L1 UPF1 AEBP1 ZDHHC20 MS4A7 ZNF146 PKIG NUP155 CCL14 SERPINA4
FOXRED1 SYAP1 DAB1 RAB5A NUPR1 APBB1IP LIMCH1 GEM NOSIP SNAPC4 SEL1L CIAO2B RNASET2 RFC5 MRPS12 DPM1 MBP TMEM50B CD52 SPATA6 CD5L SC5D MTIF3 ERO1B DCAF6
URI1 BPIFB1 JAK1 WFDC2 KLF9 PCYT2 DUOX2 CDHR2 PCP4 DHX16 LEPROT NAA20 QDPR CLTCL1 MIA2 CNOT12 VNN1 UHRF2 KNL1 NUDT16 C11orf96 ACTC1 SLCO2A1 GLRX5 UBQLN1
SV2A DRC8 PSMD7 PSMD6 RABGGTB PLBD1 HDAC7 CST2 POLD4 CST1 CTNNA2 CTNNA3 MAN1A1 PIK3IP1 SWAP70 PHLDA1 FYCO1 RFX7 BRD4 BRD7 DNAJB14 ASAP1 OGFRL1 AKR1B10 MYF5
MYF6 MYOD1 RND3 KIAA1549 CCDC150 KASH5 ATP6V0A1 SAMHD1 CRABP2 APOD PREPL MRPL40 CCDC3 NDFIP2 CHN1 LMNB1 MRPS28 SVIP ACE CLPX CPM CPD CPQ MIA3 CMTM1
GNG5 CYBB HSF4 FCN1 IREB2 TAF7 TAF1 HMOX1 CALML3 PDGFRA SYCN ACSM5 TRIM25 KANK4 KANK1 USO1 CSF3R WDFY3 TBCB ENDOD1 ERP27 TXNL4A IPO9 PAQR3 SIL1
TSN PELO CGGBP1 MT1X MT1M MT1F BLVRA F13A1 ETS1 VCAM1 TLCD2 MRFAP1L1 ZC3H4 CLCA4 CIAO2A NAT14 SULT1C2 CD8A GALNT14 PPL RBKS NDUFAF3 SAR1A BIN2 TIMM50
DNAJB4 CFAP298 ATP6V0D2 PTPN2 PTPN1 ARRB2 AGPAT3 CHP2 TGM1 NENF TBXAS1 GUCA2A TMSB15A ANXA9 CPT2 PYGL PGM5 CDC26 NEDD4L ZFYVE19 TRAF3IP3 MMP14 TCN1 EGLN2 PRELID1
PPP6R2 PPP6R1 FLNC APLP1 HNRNPH2 PAIP2 DCAF12 DDAH2 CRELD2 ARL4C KIF1A LOXL2 ICAM1 GPD1 NEFH MS4A12 KHK CCDC90B PITX1 CD36 ACADM FCGR3A CD22 FXYD2 MAFB
SMC4 TMEM184B POLR1C DHRS2 VKORC1 SETD3 SRPRB CTDNEP1 TLN2 C1orf35 TMEM167A CCDC80 TXNDC17 EXOC3 CENPF NDUFB5 SH3GL1 UGGT2 UPP1 CYBRD1 SPAG9 CFAP57 FBN2 MYL2 MPP1
CORO2A YJU2B IKZF3 TCEAL3 PRPS1 UGCG ATP2A3 RETREG1 RNF130 MRC1 LGALS8 LGALS2 TAX1BP3 ZFAND3 BMP6 RASSF2 CHD5 CHD9 CYRIA DBN1 LMBRD1 ACAT2 B3GNT1 GINM1 HLA-DRB5
YIF1A KRT77 HYPK AFF1 NT5E CCDC32 SLC44A1 CDKN1C S100A9 S100A4 S100A2 TUSC3 STX7 NKTR INSIG1 COPG2 NAMPTP1 CWC15 SMS SMC1A PFDN2 FAM89B CRIP1 CRIP2 PLP1
CPSF3 GCC1 DNAJB11 CPB1 WWTR1 DNASE1 BCHE USP13 VPS26A OXCT1 PARP14 EVL WSB2 MYL6B CA13 RAB21 NQO2 TNS3 GMFG PLPP3 PLPP1 STK4 F7 GFPT2 INA
ECHDC1 DNTTIP2 CA4 FGFR1 NDUFA7 NDUFA5 HIBADH SPRR1A TNFAIP2 COX6A1P2 MITD1 SLC39A4 MTHFD1L REL CAD COA5 ARSD OGN LYNX1 TRAM2 CRYL1 GIMAP7 FBXO3 GYPC UBE2V2
LDLRAP1 IMP3 FABP6 FABP3 SEC61B MED14 EML6 RPP38 NNT CRLS1 GCSH LRG1 DNALI1 SULT1A4 SULT1A2 NOL7 GFAP APOA4 LYVE1 HECTD1 SLC22A13 PAX6 RCSD1 IL17RC FAM3A
OSBPL9 TUBB4B AADACL2 CCL2 ACCS NME7 NME1 EPB41 CRISP3 DDT LAMC3 PCBD1 EMC10 CASP4 HYAL2 IFNAR1 SERPINE1 C4A MCCC2 QKI BACE1 PKP4 FILIP1L RAB18 CCPG1
TMEM245 TINAGL1 CELA3A SLMAP NBEA OSBP EHD3 EHD2 CD163 RIDA DNASE1L3 ZEB2 AIG1 FIP1L1 PGAM4 DDX42 BTD TXNDC9 SPINK4 ADA H2AC12 MOCS2 IMPA2 MPEG1 BYSL
VWA5B1 BNIP3 NAB1 NAB2 AJUBA PROKR1 SLC5A1 CUL4B MAPRE3 NR1H4 MED29 ENAH YES1 RENBP SPOCK1 TNFRSF13B MYO7A CSRP2 RAP1GDS1 CD4 CD5 CD6 BTN3A1 ELF1 PLEKHG2
LAPTM5 HIBCH TMEM14C TMEM14B TMEM147 ZMAT2 CLNS1A TIMM17A PIGH PUF60 TMA7 AKAP7 AKAP9 DNAJC3 GOSR1 ZNF91 FAM3B SHC1 FPR2 ZRANB2 CLTB SNRPC SNRPF SNRPG SNRPE
DDX46 NFIL3 LIPC U2AF1 GGTLC2 GGT2P VIP IRF1 IRF8 ACMSD PPP4R1L FOSL1 CLEC3B RHOBTB3 AGL PIK3CG MEG3 TBL1X PAK4 GAST SUB1 UGT2A3 ACTA1 FYB1 ARHGAP9
ARHGAP4 ARHGAP1 ANXA13 CD79B RPS6KC1 HEMK1 POLR2K MIB2 NT5C3A MTMR6 SACS STXBP5 ENY2 GPATCH4 PDZK1IP1 RABEP1 DTX3 PLEKHA7 ECI1 ANLN SSBP1 SSBP2 MYH10 CGNL1 FAM223B
SNCA RANBP6 SLC9A1 SLC9A2 SLC9A3 PLCB3 MSMO1 FAH OAF CREB3L3 NDUFAB1 HEBP1 LSP1 TOM1 MYOG MYO6 GABARAPL1 PRR4 PABPC3 PTPRN2 POLD1 OPLAH DMKN ZMPSTE24 MRPL32
MRPL38 SAA1 RSL24D1 ELOC PPM1B CAPN8 SOCS3 SRPX ITPR1 PGRMC2 IGF1R IL7R ZNF121 COXFA4L3 ERLEC1 RESF1 RAI14 PRKRIP1 PMP22 ACE2 SMC3 RCC1L ARL8B HNF1A MKLN1
SLC41A3 UBE2E1 FBXO28 IQGAP2 KIFAP3 DDX3Y PICALM RPS27L TAF13 F5 PAF1 LY6D THBS2 THBS3 DDIAS HSPA2 ENKUR FSAF1 IARS2 ZUP1 ACSL1 TPP2 DECR1 ABCC11 ASH2L
LEAP2 OR6F1 SRGN LSM3 TSEN2 DPP9 DPP4 STMN3 UFL1 SP110 HTRA1 CXCL13 ATP5MC1 SEC62 HRNR MYH2 MYH7 MYH8 CADM1 SUGT1 CAPN9 CLDN15 PIM1 FKBP2 TYROBP
RCAN1 PARVB GRAMD1A TUBGCP2 MYO5B HTATSF1 GIPC1 SELENOK CSPG4 FBN3 TGM5 PLIN4 TBC1D22A MICAL1 MYH6 CAND2 PLA2G7 C2CD4B PRSS1 DGKZ KIF20B BLMH CDH11 SMG9 SHE
MYH13 MYH1 MT1H CLGN DRP2 AKR7A3 KRT222 METTL18 ZGRF1 CARD14 ACTN2 DLG3 CADM3 MYH7B MS4A8 ZNF395 PTX3 MYO7B GGT1 MTMR2 MYH3 IGSF6 MPO CDC37L1 PGK2
NEB SLC9A4 CCDC180 CXCL17 SLC2A5 SCEL NCAPH IGHM MEP1B PTPRU CSF3 ITLN2 DZIP3 DCDC1 REG3G ALPI PPAN PPAN-P2RY11 PALM3 ARFGEF3 ABCA13 CERCAM ELOA3BP EVPL NCCRP1
ZNF181 CCDC62 ELOA3P GGTLC1 GGTLC3 IQGAP3 ZNF525 MSMB MB DIPK1B CCDC181 COCH GLRA2 TM4SF20 LILRA4 KCNAB1 KIF5A CEP85L SCML1 NPTX1 CNFN MID1 SEMA4F KLK13 NACA3P
HAMP ALDH1L2 FLG2 KCNK15 ZNF185 UPK3A FLG DPP6 TNNC1 MYH4
